Organism: Homo sapiens
Source: Probes & Drugs

Targets (8):
- AKT1 (AKT serine/threonine kinase 1): cellular pActivity 5.47
- AKT2 (AKT serine/threonine kinase 2): biochemical pActivity 7.7
- AKT3 (AKT serine/threonine kinase 3): cellular pActivity 5.47
- CYP2C19 (cytochrome P450 family 2 subfamily C member 19): biochemical pActivity 5.8
- CYP3A4 (cytochrome P450 family 3 subfamily A member 4): biochemical pActivity 5.0
- PRKACA (protein kinase cAMP-activated catalytic subunit alpha): biochemical pActivity 7.48
- PRKACB (protein kinase cAMP-activated catalytic subunit beta): biochemical pActivity 7.48
- PRKACG (protein kinase cAMP-activated catalytic subunit gamma): biochemical pActivity 7.48

Compound: PD004947
